Organism: Homo sapiens
Source: Alliance of Genome Resources disease annotations
Evidence codes: IAGP association of genotype and phenotype; IEA electronic annotation

Associated genes (1):
- MSRB3 (methionine sulfoxide reductase B3): implicated via orthology, IEA based on Msrb3 (Mmu) | implicated, IAGP

Disease: autosomal recessive nonsyndromic deafness 74
An autosomal recessive nonsyndromic deafness that has material basis in mutation in the MSRB3 gene on chromosome 12q14.
Identifier: DOID:0110523
Synonyms: autosomal recessive deafness 74; AUTOSOMAL RECESSIVE NONSYNDROMIC HEARING LOSS 74; DFNB74; MSRB3-RELATED CONDITION
Parent terms: is a autosomal recessive nonsyndromic deafness
